# retinitis pigmentosa 38

Organism: Mus musculus
Source: Alliance of Genome Resources disease annotations
Evidence codes: IEA electronic annotation

A retinitis pigmentosa that has material basis in mutation in the MERTK gene on chromosome 2q13.

Associated genes (1):
- Mertk (MER proto-oncogene tyrosine kinase): implicated via orthology, IEA based on MERTK (Hsa)

Identifier: DOID:0110367
Synonyms: progressive retinal atrophy, MERTK-related; ROD-CONE DYSTROPHY, CHILDHOOD-ONSET; RP38
Parent terms: is a autosomal recessive disease; is a retinitis pigmentosa
